Disease: Joubert syndrome with orofaciodigital defect
Species: Homo sapiens
Database: Alliance of Genome Resources disease annotations
Description: A Joubert syndrome that is characterized by orofaciodigital defect.
Identifier: DOID:0060376
Synonyms: OFD6; OFDS VI; oral-facial-digital syndrome, type 6; Oral-Facial-Digital Syndrome, Type VI; Orofaciodigital syndrome 6; OROFACIODIGITAL SYNDROME TYPE 6
Parent terms: is a Joubert syndrome; is a orofaciodigital syndrome
Evidence codes: IAGP association of genotype and phenotype

Associated genes (1):
- CPLANE1 (ciliogenesis and planar polarity effector complex subunit 1): implicated, IAGP
